Organism: Homo sapiens
Source: Gene Ontology annotations
Aspect: cellular component
Evidence codes: EXP inferred from experiment; IBA biological aspect of ancestor; IDA direct assay; IEA electronic annotation; IMP mutant phenotype; ISS sequence or structural similarity; TAS traceable author statement

Genes annotated directly (171):
- SF3B1: is active in, IDA PMID:28541300 | located in, IDA; EXP PMID:12105215; EXP PMID:34023904; IEA
- PLRG1 (pleiotropic regulator 1): located in, IDA; EXP PMID:11544257; IEA
- TRIM69: located in, IDA PMID:23131556; IEA
- DYRK3: located in, IDA PMID:29973724; IEA
- HSPA1A (heat shock protein family A (Hsp70) member 1A): located in, IDA (part of podocyte) PMID:9553041
- DHX36: located in, IDA PMID:18279852; IEA
- PRPF19: located in, IDA; IDA PMID:16332694; IDA PMID:24332808
- PIP5K1A: located in, IDA PMID:18288197; TAS PMID:19889969; IEA
- RBM15B: located in, IDA PMID:19586903; IEA
- ACIN1: located in, IDA PMID:20966198; IEA
- PPIG: located in, IDA; EXP PMID:15358154; IEA
- CBX4: located in, EXP PMID:19266028; IEA
- TCERG1: located in, TAS PMID:20215116
- KMT2E: located in, EXP PMID:14718661; EXP PMID:23798402; IEA
- MEF2C: located in, IDA PMID:18079734
- WTAP (WT1 associated protein): located in, IDA; IDA PMID:24100041; IDA PMID:24407421; IEA
- DDX46: located in, IDA; EXP PMID:12234937; IEA
- RCHY1: located in, EXP PMID:14701804; IEA
- PRPF6: located in, IDA; IDA PMID:21549338; IEA
- IFI16: located in, IDA PMID:19158679
- SRSF2: is active in, IBA | located in, IDA PMID:12799190; IDA PMID:15798186; IDA PMID:21984414; IDA PMID:23562910; 2 more
- FYTTD1: is active in, IBA | located in, IDA; IDA PMID:19836239; IEA
- SMC6 (structural maintenance of chromosomes 6): located in, EXP PMID:11408570; IEA
- TCIM: located in, IDA PMID:16424001; IEA
- BCLAF1: located in, IDA; IDA PMID:24100041; IEA
- SRPK2: located in, IDA PMID:28076779; EXP PMID:9472028; IEA
- SEL1L2: located in, IDA PMID:31429579; IEA
- CD2BP2: colocalizes with, IDA PMID:15840814 | located in, IDA
- CRNKL1: located in, EXP PMID:12084575; IEA
- ZC3H13: is active in, IBA | located in, IDA PMID:24100041; IEA
- SART3: located in, EXP PMID:11959860; IEA
- SRSF4: is active in, IBA | located in, IDA; IEA
- PIN1: located in, EXP PMID:21497122; IEA
- THAP7: located in, IDA PMID:17577209
- PRPF4: located in, IDA; IDA PMID:25383878; IEA
- IQCH: is active in, IEA
- SNW1: located in, IDA PMID:23566155
- GATAD2A: located in, EXP PMID:12183469; EXP PMID:16415179; IEA
- MAML3: located in, IDA; EXP PMID:12370315; IEA
- ARGLU1: located in, IDA PMID:30698747; EXP PMID:36533631; IEA
- BANP: located in, IDA PMID:26080397; IEA
- ASCC3: located in, EXP PMID:29144457; EXP PMID:29997253; IEA
- ASCC2: located in, EXP PMID:29144457; EXP PMID:29997253; IEA
- SRRM2: located in, IDA; IDA PMID:17577209; EXP PMID:9531537; IEA
- ZC3H11A: located in, EXP PMID:37356722; IEA
- CDK11B (cyclin dependent kinase 11B): is active in, IDA PMID:9580558 | located in, IEA
- DDX42: located in, IDA; EXP PMID:12234937; IEA
- PPP1R8: is active in, IBA | located in, IDA; IDA PMID:11739654; IEA
- ALYREF (Aly/REF export factor): located in, EXP PMID:19324961; IEA
- FAM76B: is active in, IBA | located in, IDA PMID:19266028; IDA PMID:27018871; IEA
- SGO1: located in, IDA PMID:31429579; IEA
- RNF34: located in, IDA; EXP PMID:12118383; IEA
- SF3A1: located in, IDA; IDA PMID:21349847; IEA
- EIF4ENIF1: located in, EXP PMID:22090346; IEA
- HSPA1B: located in, IDA PMID:9553041
- SRSF10: is active in, IBA | located in, IDA PMID:26876937; IEA
- USH1G (USH1 protein network component sans): located in, IDA PMID:34023904; IEA
- CBLL1: located in, IDA; EXP PMID:24100041; IEA
- APBB1: located in, EXP PMID:17512906; IEA
- U2AF2: is active in, IBA | located in, IDA; IDA PMID:1824937; IDA PMID:21984414
- PRKACA: located in, IDA PMID:17594903
- CDC5L: located in, EXP PMID:10570151; EXP PMID:10827081; EXP PMID:11544257; IDA PMID:16332694; 1 more
- ALKBH5: is active in, IBA | located in, EXP PMID:21264265; IDA PMID:23177736; EXP PMID:37474102; IEA
- ASCC1: located in, EXP PMID:29997253; IEA
- PQBP1: located in, IDA; ISS; IEA
- SRSF1: is active in, IBA | located in, EXP PMID:12215544; EXP PMID:20308322; IDA PMID:20797886; EXP PMID:24449914; 3 more
- DDX5: located in, IDA PMID:24644279; IEA
- CDK12 (cyclin dependent kinase 12): located in, IDA; IDA PMID:11683387; IEA
- MAML1 (mastermind like transcriptional coactivator 1): located in, EXP PMID:11101851; IEA
- ZC3H14: is active in, IDA PMID:39461343 | located in, IDA; EXP PMID:17630287; EXP PMID:19303045; EXP PMID:24671764; 2 more
- EAF1: located in, EXP PMID:11418481; IEA
- NR3C1: located in, IDA PMID:9353307
- PRPF31: located in, IDA PMID:11867543; IEA
- NSRP1: located in, IDA; IDA PMID:21296756; IEA
- SAP30BP: is active in, IDA PMID:38059508 | located in, EXP PMID:21221920; IEA
- PPIH: located in, IDA PMID:9570313; IEA
- SF3B2 (splicing factor 3b subunit 2): located in, IDA; EXP PMID:16923959; IEA
- TOPORS: is active in, IBA | located in, IDA PMID:14516784
- SMNDC1: located in, EXP PMID:11331295; EXP PMID:9817934; IEA
- WT1: located in, EXP PMID:15520190; IDA PMID:15520190; IDA PMID:16934801; IDA (part of podocyte) PMID:9553041; 1 more
- CASC3: located in, EXP PMID:16170325; IEA
- ZNF638: located in, EXP PMID:11813260; EXP PMID:8647861; IEA
- CCNL2: is active in, IDA PMID:18216018 | located in, IEA
- CDC40: located in, IDA PMID:9830021; IEA
- RREB1: located in, IDA; EXP PMID:15067362; EXP PMID:17550981; EXP PMID:9305772; 1 more
- TUT1: is active in, IBA | located in, IDA PMID:18288197; IDA PMID:18305108; IEA
- METTL3: located in, IDA PMID:24407421; EXP PMID:9409616; IEA
- SARNP (SAP domain containing ribonucleoprotein): located in, IDA; IDA PMID:20844015; IEA
- CCNL1: located in, EXP PMID:18216018; IEA
- PSPC1: located in, EXP PMID:11790299; EXP PMID:16148043; EXP PMID:28712728; IEA
- ELL: located in, EXP PMID:11418481; EXP PMID:12446457; IDA PMID:19389623; IEA
- HABP4: located in, IDA PMID:19523114; IEA
- AKAP8L: located in, IDA; IDA PMID:17594903; IEA
- DUSP11: located in, IDA PMID:9685386; IEA
- RBM39: located in, IDA; IMP PMID:28437394; EXP PMID:8227358; IEA
- SRPK1: located in, IDA PMID:28076779; IEA
- CLK2: located in, EXP PMID:9637771; IEA
- ATOH8: located in, EXP PMID:24463812; IEA
- RBM11: located in, IDA PMID:21984414; IEA
- CWC22: located in, IDA; IDA PMID:22961380; IEA
- YTHDC1: located in, IDA PMID:26876937; IEA
- HIPK1: located in, EXP PMID:16390825; IEA
- MSL1: located in, IDA; ISS; IEA
- SRY (sex determining region Y): located in, EXP PMID:11818535; IEA
- CPSF6: located in, IDA; IDA PMID:17267687; IEA
- SRSF6: is active in, IBA | located in, IDA; IDA PMID:22767602; IEA
- SLU7 (spliceosome associated SLU7): located in, IDA; EXP PMID:15181151; IDA PMID:15728250; IEA
- CDK13: located in, IDA; IDA PMID:16721827; IEA
- NXF1: located in, EXP PMID:19324961; IDA PMID:23826332; IEA
- MTREX: located in, EXP PMID:30842217; IEA
- CBY1: located in, EXP PMID:16424001; IEA
- U2AF1: located in, EXP PMID:25311244; ISS; IEA
- APEX1: located in, IDA PMID:17148573; IEA
- EIF4A3: located in, EXP PMID:10623621; IEA
- SON: located in, IDA; IDA PMID:21504830; EXP PMID:34023904; IEA
- CIRSR (corepressor of RBPJ and splicing regulator): located in, IDA; IDA PMID:15652350; ISS; IEA
- MAGOH: located in, EXP PMID:19324961; IEA
- SPOP: located in, EXP PMID:15897469; EXP PMID:9414087; IEA
- SNRNP70: located in, EXP PMID:17656373; ISS; IEA
- SAP18: located in, IDA PMID:20966198; IEA
- TIMM50 (translocase of inner mitochondrial membrane 50): located in, IDA PMID:16008839; IEA
- RNF113A (ring finger protein 113A): located in, EXP PMID:29144457; IEA
- NRDE2: located in, IDA PMID:30538148; IDA PMID:30842217; IEA
- SRP54 (signal recognition particle 54): located in, EXP PMID:14729963; IEA
- EIF4E: located in, IDA PMID:10648556; IEA
- ZBTB16: located in, IDA PMID:8541544
- POLDIP3 (DNA polymerase delta interacting protein 3): is active in, IBA | located in, IDA; IDA PMID:18423201; IEA
- WBP4: located in, IDA PMID:19592703; IEA
- PATL1: located in, EXP PMID:22090346; IEA
- DGKQ (diacylglycerol kinase theta): located in, IDA PMID:12799190; IEA
- EFTUD2: located in, IDA PMID:15257298
- RBM8A: located in, IDA; EXP PMID:11030346; EXP PMID:19324961; IEA
- SRSF5: is active in, IBA | located in, ISS; IEA
- CSNK1A1: located in, IDA PMID:18305108; IEA
- JADE1: located in, IDA PMID:12169691
- PRP4K: located in, IDA; IDA PMID:12077342
- SRSF3: is active in, IDA PMID:26876937; IBA | located in, IEA
- ATXN2L: located in, IDA PMID:23209657; IEA
- GATAD2B: located in, EXP PMID:11756549; EXP PMID:12183469; EXP PMID:16415179; IEA
- RBM15: located in, EXP PMID:19586903; IDA PMID:24100041; IEA
- PLCB1: is active in, IBA | located in, IDA PMID:12799190; IEA
- THRAP3: located in, IDA; IDA PMID:24100041; IEA
- AR: located in, IDA PMID:23566155
- SFPQ: located in, EXP PMID:25765647; IEA
- AFF2: is active in, IBA | located in, IDA PMID:19136466; IEA
- PABPN1: located in, IDA; EXP PMID:10688363; EXP PMID:11371506; IEA
- AKAP17A: is active in, IBA | located in, IDA; IDA PMID:16982639; IEA
- SRRM1: located in, IDA; EXP PMID:11546874; EXP PMID:9531537; IEA
- VIRMA: located in, IDA PMID:24100041; IEA
- PNISR: is active in, IBA | located in, IDA; IEA
- SETD1A: located in, IDA; EXP PMID:17355966; IDA PMID:38003223; IEA
- SDCBP2: located in, IDA PMID:15961997; IEA
- DYRK1A: located in, IDA; TAS PMID:28377597; ISS; IEA
- MECOM: located in, IDA; IDA PMID:11568182; IEA
- DAZAP2: located in, IDA; IDA PMID:11342538; IEA
- FTO: located in, IDA PMID:22002720; IEA
- POU4F2: located in, IDA PMID:19266028; IEA
- SETD1B (SET domain containing 1B, histone lysine methyltransferase): located in, EXP PMID:17355966; IEA
- SF3A3: located in, IDA; IDA PMID:8022796; IEA
- SCNM1: located in, EXP PMID:17656373; ISS; IEA
- HNRNPU: located in, IDA PMID:9353307; IEA
- CNOT7: located in, IMP PMID:23386060
- MBD1: located in, EXP PMID:10454587; EXP PMID:10648624; ISS; IEA
- ATF4 (activating transcription factor 4): located in, EXP PMID:16219772; IEA
- RBM4: is active in, IBA | located in, IDA PMID:12628928; IDA PMID:16907643; IEA
- NONO: located in, EXP PMID:22416126; EXP PMID:28712728; IEA
- CHTOP: is active in, IBA | located in, IDA; IDA PMID:23299939; EXP PMID:23826332; IEA
- MEOX2: located in, EXP PMID:19266028; IEA
- PPP1CC: located in, EXP PMID:11739654; IEA
- OGG1: located in, IDA PMID:17148573; IEA
- RBM25: located in, IDA; IDA PMID:18663000; IEA

Genes annotated directly: located in, IEA (33):
ARL6IP4, CACNB4, CLK3, COP1, EAF2, GLI3, MAML2, NEK6, NOC3L, NPM1, NRIP1, NXT1, PDX1, PIAS1, PIAS2, PRPF18, PRPF3, PRPF40A, PRPF40B, PSME4, PYHIN1, RBM27, RING1, RNPS1, SF3A2,
TARDBP, THOC2, THOC3, TOE1, TRIM22, U2AF1L4, ZC3H11B, ZC3H11C

Genes annotated directly: located in, ISS; IEA (22):
- ABITRAM (actin binding transcription modulator)
- BASP1 (brain abundant membrane attached signal protein 1)
- BCLAF3 (BCLAF1 and THRAP3 family member 3)
- CTR9 (CTR9 component of Paf1/RNA polymerase II complex)
- DZIP1 (DAZ interacting zinc finger protein 1)
- EP400 (E1A binding protein p400)
- EPAS1 (endothelial PAS domain protein 1)
- GLIS2 (GLIS family zinc finger 2)
- HIF1A (hypoxia inducible factor 1 subunit alpha)
- HIF3A (hypoxia inducible factor 3 subunit alpha)
- INPPL1 (inositol polyphosphate phosphatase like 1)
- LUC7L2 (LUC7 like 2, pre-mRNA splicing factor)
- PHF5A (PHD finger protein 5A)
- PIAS3 (protein inhibitor of activated STAT 3)
- RSRC1 (arginine and serine rich coiled-coil 1)
- SMU1 (SMU1 DNA replication regulator and spliceosomal factor)
- SOX2 (SRY-box transcription factor 2)
- SUMO1 (small ubiquitin like modifier 1)
- TENM1 (teneurin transmembrane protein 1)
- WAC (WW domain containing adaptor with coiled-coil)
- ZNF106 (zinc finger protein 106)
- ZNF830 (zinc finger protein 830)

Genes annotated directly: is active in, IBA (7):
- FAM76A (family with sequence similarity 76 member A)
- RBM4B (RNA binding motif protein 4B)
- SNURFL (SNRPN upstream open reading frame like (pseudogene))
- SRSF12 (serine and arginine rich splicing factor 12)
- SRSF7 (serine and arginine rich splicing factor 7)
- SRSF8 (serine and arginine rich splicing factor 8)
- SRSF9 (serine and arginine rich splicing factor 9)

Genes annotated directly: located in, IDA (154):
DGKZ, MORF4L1, KAT6A, GTF2H2, BMP2K, HDAC5, ETAA1, TCP11L2, ESX1, OIP5, NFATC4, SRSF11, RTEL1, RSBN1L, SFMBT2, TFIP11, TCF15, PRKN, UNC45A, STK17A, RBBP6, BRD1, API5, TERT, H2AX,
GSC, BRD2, COPS4, CDC25C, HSBP1, GTF2H4, RUVBL1, WRN, PRCC, ZBTB18, FANCG, KAZN, ZC3H18, PAK2, PPP4R3B, KLF15, ATPAF2, ELOA, CWC15, PHF7, CHD5, PCBP1, NCAPG2, EAPP, PARN,
PLAG1, CDC34, SAP130, ITPKC, SYF2, ISY1, IK, FIBP, IL16, SIRT7, S100PBP, TCF12, ZNF217, PALB2, AP5Z1, USP36, LITAF, UBASH3A, POMP, AK6, LPXN, NR0B1, NR2F6, SMURF2, BCAS2,
GADD45A, CRY2, S100A11, ZNF821, PASD1, HOXA6, SGK1, ZNF621, NR1H4, ILRUN, NSL1, NFKBIZ, CWC25, SPRTN, BAZ2A, DACH1, CYGB, CD274, RAD18, MAPK14, SCAPER, CDYL, SART1, SDE2, EXOSC7,
PPP1R16B, SMC4, MBD4, HP1BP3, GRK5, MRTFB, PPIE, NDC80, GCAT, RBM10, EHMT2, ZNF446, SREK1, SNRNP40, C12orf57, RADX, TAF5L, HDAC4, SNRPB2, POLI, HSPB6, GCNT1, IL15, TKT, HEXIM2,
SNRPA1, POLR2D, CACTIN, TMEM179B, HBP1, MSX2, LIMK1, SMC5, HSF4, WHR1, FOXO4, DDX17, RFXAP, LHPP, BARD1, VPS72, H1-4, FAM107A, BNIP3L, FBXL4, PPP4R3A, SMG7, KIF22, ADAMTS4, EXO5,
CALML6, FEV, MAPK9, DHX15

Genes annotated directly: located in, IDA; IEA (18):
- CDK11A (cyclin dependent kinase 11A)
- CXXC1 (CXXC finger protein 1)
- DDX39B (DExD-box helicase 39B)
- GPATCH2 (G-patch domain containing 2)
- LMNA (lamin A/C)
- LUC7L3 (LUC7 like 3 pre-mRNA splicing factor)
- NR4A1
- NR4A2
- NUGGC
- PNN (pinin, desmosome associated protein)
- PRKAA1 (protein kinase AMP-activated catalytic subunit alpha 1)
- PRKAA2 (protein kinase AMP-activated catalytic subunit alpha 2)
- PRPF8 (pre-mRNA processing factor 8)
- PSKH1 (protein serine kinase H1)
- THOC1 (THO complex subunit 1)
- THOC6 (THO complex subunit 6)
- THOC7 (THO complex subunit 7)
- YLPM1 (YLP motif containing 1)

Genes annotated directly: is active in, IBA | located in, IDA (4):
- RMI2 (RecQ mediated genome instability 2)
- HSPB3 (heat shock protein family B (small) member 3)
- RBM14 (RNA binding motif protein 14)
- SNURF (SNRPN upstream open reading frame)

GO term: nuclear speck
A discrete extra-nucleolar subnuclear domain, 20-50 in number, in which splicing factors are seen to be localized by immunofluorescence microscopy.
Identifier: GO:0016607
Synonyms: nuclear speckle; nuclear speckles; splicing speckle
Parent terms: is a nuclear ribonucleoprotein granule
